PE(16:0/24:0)
Homo sapiens, Harmonizome dataset HMDB Metabolites of Enzymes

Link: http://www.hmdb.ca/metabolites/HMDB08947
Set type: metabolite
Association: protein-metabolite associations by manual literature curation
Measurement: association by literature curation

Genes (42):
- PLD2 (phospholipase D2)
- SELENOI (selenoprotein I)
- PISD (phosphatidylserine decarboxylase)
- PLA2G4A (phospholipase A2 group IVA)
- ATP10A (ATPase phospholipid transporting 10A (putative))
- ATP8B1 (ATPase phospholipid transporting 8B1)
- NAPEPLD (N-acyl phosphatidylethanolamine phospholipase D)
- ATP8A1 (ATPase phospholipid transporting 8A1)
- PEMT (phosphatidylethanolamine N-methyltransferase)
- CEPT1 (choline/ethanolamine phosphotransferase 1)
- PLA2G5 (phospholipase A2 group V)
- ATP8B3 (ATPase phospholipid transporting 8B3)
- ATP11A (ATPase phospholipid transporting 11A)
- ABHD4 (abhydrolase domain containing 4, N-acyl phospholipase B)
- ATP10B (ATPase phospholipid transporting 10B (putative))
- PLSCR5 (phospholipid scramblase family member 5)
- ATP11B (ATPase phospholipid transporting 11B (putative))
- PLA2G2F (phospholipase A2 group IIF)
- ATP8A2 (ATPase phospholipid transporting 8A2)
- PLA2G12B (phospholipase A2 group XIIB)
- ATP8B2 (ATPase phospholipid transporting 8B2)
- PEBP1 (phosphatidylethanolamine binding protein 1)
- PLD4 (phospholipase D family member 4)
- ATP8B4 (ATPase phospholipid transporting 8B4 (putative))
- PLA2G10 (phospholipase A2 group X)
- PLA2G1B (phospholipase A2 group IB)
- ATP9A (ATPase phospholipid transporting 9A)
- PLA2G2E (phospholipase A2 group IIE)
- PLA2G3 (phospholipase A2 group III)
- PLSCR1 (phospholipid scramblase 1)
- ATP10D (ATPase phospholipid transporting 10D (putative))
- PLTP (phospholipid transfer protein)
- PLSCR4 (phospholipid scramblase 4)
- PLA2G4B (phospholipase A2 group IVB)
- PLSCR2 (phospholipid scramblase 2)
- PLD1 (phospholipase D1)
- PLA2G2D (phospholipase A2 group IID)
- ATP11C (ATPase phospholipid transporting 11C (ATP11C blood group))
- PEBP4 (phosphatidylethanolamine binding protein 4)
- PLSCR3 (phospholipid scramblase 3)
- PLD3 (phospholipase D family member 3)
- PLA2G6 (phospholipase A2 group VI)
